Organism: Homo sapiens
Source: Harmonizome dataset PFOCR Pathway Figure Associations 2024
Set type: pathway
Association: protein-pathway associations extracted from figures in published literature
Measurement: association by literature curation

Genes (10):
- IRF3 (interferon regulatory factor 3)
- IRF5 (interferon regulatory factor 5)
- MYD88 (MYD88 innate immune signal transduction adaptor)
- TBK1 (TANK binding kinase 1)
- TLR3 (toll like receptor 3)
- TLR4 (toll like receptor 4)
- TLR7 (toll like receptor 7)
- TLR9 (toll like receptor 9)
- TNF (tumor necrosis factor)
- TRAF6 (TNF receptor associated factor 6)

Gene set: PMC2212850__F2
Major signaling pathways for type I IFN gene transcription (Pathway Figure Optical Character Recognition, )
Study: PMC2212850
Link: https://pfocr.wikipathways.org/figures/PMC2212850__F2.html
